wine
Homo sapiens, Harmonizome dataset GeneRIF Biological Term Annotations

Set type: biological term
Association: gene-biological term associations from literature-supported statements describing functions of genes
Measurement: association by literature curation

Genes (12):
F3, SIRT1, NOS2, ALOX5, TNF, ESR1, IL6, NOS3, UGT2B17, APOB, PTGS2, ADIPOQ
